Primary ciliary dyskinesia
Homo sapiens, Human Protein Atlas

Genes (50):
- DNAAF2 (dynein axonemal assembly factor 2)
- DNAI1 (dynein axonemal intermediate chain 1)
- DRC4 (dynein regulatory complex subunit 4)
- DNAAF1 (dynein axonemal assembly factor 1)
- ODAD1 (outer dynein arm docking complex subunit 1)
- DNAAF3 (dynein axonemal assembly factor 3)
- DNAH9 (dynein axonemal heavy chain 9)
- BRWD1 (bromodomain and WD repeat domain containing 1)
- STK36 (serine/threonine kinase 36)
- RSPH4A (radial spoke head component 4A)
- CFAP300 (cilia and flagella associated protein 300)
- RSPH9 (radial spoke head component 9)
- FOXJ1 (forkhead box J1)
- DNAAF4 (dynein axonemal assembly factor 4)
- DNAAF5 (dynein axonemal assembly factor 5)
- CCDC39 (coiled-coil domain 39 molecular ruler complex subunit)
- CCDC40 (coiled-coil domain 40 molecular ruler complex subunit)
- DRC2 (dynein regulatory complex subunit 2)
- DNAAF19 (dynein axonemal assembly factor 19)
- DAW1 (dynein assembly factor with WD repeats 1)
- NME8 (NME/NM23 family member 8)
- SPAG1 (sperm associated antigen 1)
- LRRC56 (leucine rich repeat containing 56)
- ODAD4 (outer dynein arm docking complex subunit 4)
- TTC12 (tetratricopeptide repeat domain 12)
- ODAD2 (outer dynein arm docking complex subunit 2)
- ZMYND10 (zinc finger MYND-type containing 10)
- TP73 (tumor protein p73)
- CCNO (cyclin O)
- DNAAF6 (dynein axonemal assembly factor 6)
- GAS2L2 (growth arrest specific 2 like 2)
- DNAJB13 (DnaJ heat shock protein family (Hsp40) member B13)
- HYDIN (HYDIN axonemal central pair apparatus protein)
- DNAH7 (dynein axonemal heavy chain 7)
- DNAI2 (dynein axonemal intermediate chain 2)
- CFAP298 (cilia and flagella associated protein 298)
- DNAH1 (dynein axonemal heavy chain 1)
- DNAH5 (dynein axonemal heavy chain 5)
- DNAH11 (dynein axonemal heavy chain 11)
- CFAP74 (cilia and flagella associated protein 74)
- NEK10 (NIMA related kinase 10)
- NME5 (NME/NM23 family member 5)
- DRC1 (dynein regulatory complex subunit 1)
- RSPH1 (radial spoke head component 1)
- MCIDAS (multiciliate differentiation and DNA synthesis associated cell cycle protein)
- CLXN (calaxin)
- CENPF (centromere protein F)
- DNAL1 (dynein axonemal light chain 1)
- ODAD3 (outer dynein arm docking complex subunit 3)
- DNAAF11 (dynein axonemal assembly factor 11)
